Organism: Homo sapiens
Source: Harmonizome dataset CCLE Cell Line Gene Mutation Profiles
Set type: cell line
Association: gene-cell line associations by mutation of gene in cell line
Measurement: gene mutation by hybrid capture sequencing

Genes (326):
AAK1 ABCC3 ACACB ACVR1C ACVR2A ADAM17 ADAM28 ADAMTS2 ADGRB1 ADGRB3 ADGRG4 ADHFE1 ADK AFDN AKAP12 AKAP9 ALDH7A1 ALPK2 APC ARHGAP29 ARID1A ATF2 ATP10A AXIN2 BAX
BCKDK BCL11A BCL9 BLM BMPR2 BRAF BRCA2 BRD2 BRD3 BRIP1 BUB1 CAMK1G CARD10 CARS1 CCND2 CD160 CD40 CD40LG CDC7 CDH11 CDK6 CEBPA CHD1 CHD8 CHD9
CIC CLPTM1L CLTC CLTCL1 CNTN6 CNTRL COQ8A COX6C CSNK1A1 CSNK1E CSPP1 CTNNB1 DAPK1 DBN1 DCLK1 DDR2 DDX10 DDX6 DFFA DOCK3 DST DSTYK DYRK1A DYRK3 EEF1D
EIF2AK4 EP300 EPHA6 EPS15 ERBB3 ETV1 EWSR1 FANCM FASN FBN2 FER FGFR1 FGFR3 FIP1L1 FLI1 FLNB FLNC FLT4 FMN2 FN1 FNBP1 FOS FOXP1 FZD1 GATA2
GLYAT GRIA3 GRIN2A GRIN2B GRK6 GSK3B GUCY2C HAPLN1 HECW1 HIF1A HIPK2 HLF HNF1A HORMAD1 HOXD10 HUNK IGF1R IL17RD IL1RAP IL21R ILK ING1 INSRR IRS1 ITGB1
ITGB4 ITGB8 ITPR2 JAG1 JAK1 JARID2 KCNH2 KDM5A KDM6A KDR KIAA1549 KLK7 KRAS KSR2 LATS2 LRGUK LRP1 LRP1B LRRC2 LRRK1 LRRK2 LYN MAK MAML3 MAP2K1
MAP2K3 MAP2K6 MAP3K14 MAP3K4 MAP3K6 MAP3K7 MAP4K3 MAP4K5 MAPK10 MAPK11 MAPKAPK2 MAPKAPK3 MAPKBP1 MAST1 MAST2 MAST4 MCF2 MECOM MEN1 MERTK MET MLH1 MLLT1 MLLT3 MRE11
MSH3 MSH5 MSH6 MSN MTMR11 MYB MYH1 MYH10 MYH9 MYO3B NCAM1 NCAPD3 NCOA3 NEK3 NF1 NIPBL NOS3 NOTCH1 NOTCH3 NPAT NPM1 NR1H2 NSD3 NTRK2 NUMA1
NUP214 OBSCN OMD PAX3 PAX5 PCDH15 PCM1 PDE4DIP PDGFRA PDIK1L PDPK1 PEAK1 PGR PHIP PI4KB PIK3C2G PIK3CA PIM2 PIM3 PIP4K2B PIP5K1A PKHD1 PLEKHA5 PLK2 POMK
PPM1E PPP3CB PRDM16 PREX2 PRKAA2 PRKACA PRKDC PTCH1 PTEN PTK2B PTK7 PTPRT RAD50 RAPGEF2 RBL1 RECQL4 REM1 RIMS2 RIPK3 ROBO2 ROCK1 ROR1 ROR2 RPL22 RPS6KA2
RPS6KA3 RPS6KC1 RPS6KL1 RPTOR RXRA SACS SCD5 SCYL1 SEPTIN9 SETDB1 SMAD7 SMG1 SOX10 SPEN SRF SRMS SRPK1 SRPK2 SS18L1 STAG3 STAT5A STAT5B STAT6 STIL STK10
STK26 STK31 SUFU TAF15 TAF1L TAL2 TAOK2 TCF3 TEK TFDP1 TGFBR1 TGFBR2 TIE1 TIMP3 TLR7 TMEM123 TMPO TNFAIP3 TNFRSF11B TNIK TNK2 TNNI3K TOP2A TP63 TPM3
TRIB2 TRIM24 TRIM42 TRIP11 TRIP13 TRPS1 TSC1 TSSK1B TSSK2 TTL TTN UBR5 ULK4 UNC79 VDR VEGFC VRK2 WDHD1 WNK2 WNK4 XIAP XPA XPC XPO4 YES1
ZBTB16

Gene list: LS180
Human, Caucasian, colon, adenocarcinoma, colorectal, cell line. Morphology: epithelial; Species: human, Caucasian female 58 year old; Tissue: colon; Tumor: adenocarcinoma, colorectal. (BRENDA Tissue and Enzyme Source Ontology, BTO_0001609)
